Organism: Gallus gallus
Source: Gene Ontology annotations
Aspect: biological process
Evidence codes: IEA electronic annotation

Genes annotated directly (2):
- SOX9 (SRY-box 9): involved in, IEA
- SOX8 (SRY-box 8): involved in, IEA

GO term: renal vesicle induction
Signaling at short range between cells of the ureteric bud terminus and the kidney mesenchyme that positively regulates the formation of the renal vesicle.
Identifier: GO:0072034
Synonyms: nephron induction; positive regulation of nephron formation
Parent terms: is a developmental induction; is a positive regulation of kidney development; is a positive regulation of animal organ morphogenesis; is a positive regulation of morphogenesis of an epithelium
Regulates: positively regulates renal vesicle formation
